# PMC6750865 F1

Organism: Homo sapiens
Source: Enrichr library PFOCR Pathways 2023
Set type: genes read from a pathway figure of a published paper
Resource: https://pfocr.wikipathways.org/

Genes (10):
- IRF1 (interferon regulatory factor 1)
- RIPK1 (receptor interacting serine/threonine kinase 1)
- ATF6 (activating transcription factor 6)
- AKT1 (AKT serine/threonine kinase 1)
- NLRP3 (NLR family pyrin domain containing 3)
- ZBP1 (Z-DNA binding protein 1)
- RIPK3 (receptor interacting serine/threonine kinase 3)
- IL33 (interleukin 33)
- AIM2 (absent in melanoma 2)
- MTOR (mechanistic target of rapamycin kinase)

Study: PMC6750865
